Gene set: GOBP_TRNA_METABOLIC_PROCESS
Species: Homo sapiens
Database: MSigDB 2026.2.Hs, GO biological process
Description: tRNA metabolic process
Exact source: GO:0006399

Members (202):
AARS1, AARS2, AARSD1, ADAT1, ADAT2, ADAT3, AIMP1, AIMP2, AKT1, ALKBH1, ALKBH8, ANG, ANGEL2, ANKRD16, BCDIN3D, BRF1, CARS1, CARS2, CDK5RAP1, CDKAL1, CLP1, CTU1, CTU2, DALRD3, DARS1,
DARS2, DDX1, DICER1, DPH3, DTD1, DTD2, DTWD1, DTWD2, DUS1L, DUS2, DUS3L, DUS4L, EARS2, EEF1E1, ELAC1, ELAC2, ELP1, ELP2, ELP3, ELP4, ELP5, ELP6, EPRS1, EXOSC10, EXOSC2,
EXOSC3, EXOSC7, EXOSC8, EXOSC9, FARS2, FARSA, FARSB, FTSJ1, GARS1, GATB, GATC, GON7, GTF3C1, GTF3C2, GTF3C3, GTF3C4, GTF3C5, GTF3C6, GTPBP3, HARS1, HARS2, HSD17B10, IARS1, IARS2, KARS1,
KTI12, LARS1, LARS2, LCMT2, LRRC47, MARS1, MARS2, METTL1, METTL2A, METTL2B, METTL6, METTL8, MOCS3, MPST, MTFMT, MTO1, NARS1, NARS2, NAT10, NSUN2, NSUN3, NSUN6, OSGEP, OSGEPL1, PARS2,
POLR2E, POLR2F, POLR2L, POLR3A, POLR3D, POP1, POP4, POP5, POP7, PRORP, PRORSD1P, PTCD1, PUS1, PUS10, PUS3, PUS7, PUSL1, PYROXD1, QARS1, QNG1, QRSL1, QTGAL, QTMAN, QTRT1, QTRT2,
RARS1, RARS2, RNH1, RPP14, RPP21, RPP25, RPP25L, RPP30, RPP38, RPP40, RPPH1, RPUSD1, RPUSD2, RPUSD4, RTCB, RTRAF, SARS1, SARS2, SEPSECS, SLC35F2, SLFN13, SSB, TARBP1, TARS1, TARS2,
TARS3, THADA, THG1L, THUMPD1, THUMPD2, THUMPD3, TPRKB, TRDMT1, TRIT1, TRMO, TRMT1, TRMT10A, TRMT10B, TRMT10C, TRMT112, TRMT13, TRMT1L, TRMT44, TRMT5, TRMT6, TRMT61A, TRMT61B, TRMT9B, TRMU, TRNT1,
TRPT1, TRUB1, TRUB2, TSEN15, TSEN2, TSEN34, TSEN54, TSLIG1, TSLIG2, TSLIG3A, TSLIG3B, TYW1, TYW1B, TYW2, TYW3, TYW5, URM1, VARS1, VARS2, WARS1, WARS2, WDR4, WDR6, YARS1, YARS2,
YRDC, ZCCHC7
